regulation of BMP signaling pathway (GO:0030510)
Mus musculus, miEAA, GO Annotations indirect mature

microRNAs (29):
- mmu-miR-30e-5p
- mmu-miR-340-5p
- mmu-miR-466d-5p
- mmu-miR-466l-5p
- mmu-miR-7b-5p
- mmu-miR-9-5p
- mmu-miR-181a-5p
- mmu-miR-206-3p
- mmu-miR-381-3p
- mmu-miR-466i-5p
- mmu-miR-149-5p
- mmu-miR-136-5p
- mmu-miR-541-5p
- mmu-miR-3101-5p
- mmu-miR-465c-5p
- mmu-miR-124-3p
- mmu-miR-298-5p
- mmu-miR-465b-5p
- mmu-miR-669f-3p
- mmu-miR-466k
- mmu-miR-200c-3p
- mmu-miR-465a-5p
- mmu-miR-758-3p
- mmu-miR-301b-3p
- mmu-miR-712-5p
- mmu-miR-539-3p
- mmu-miR-344b-3p
- mmu-miR-17-5p
- mmu-miR-15a-5p
